microtubule bundle formation (GO:0001578)
Rattus norvegicus, miEAA, GO Annotations indirect mature

microRNAs (4):
rno-miR-290 rno-miR-26a-5p rno-miR-181d-3p rno-miR-206-3p
